Organism: Homo sapiens
Source: Probes & Drugs

Targets (4):
- ADAM17 (ADAM metallopeptidase domain 17): biochemical pActivity 8.64
- MMP1 (matrix metallopeptidase 1): biochemical pActivity 8.1
- MMP3 (matrix metallopeptidase 3): biochemical pActivity 9.29
- MMP9 (matrix metallopeptidase 9): inhibitor; biochemical pActivity 10.2

Compound: PMID15055993C1a
